meiotic cell cycle (GO:0051321)
Drosophila melanogaster, FlyEnrichr library GO Biological Process GeneRIF

Set type: genes linked to the term through PubMed papers that mention both

Genes (15):
- asf1 (anti-silencing factor 1)
- Cdk1 (Cyclin-dependent kinase 1)
- Cul3 (Cullin 3)
- foxo (forkhead box, sub-group O)
- gcl (germ cell-less)
- Gcn5 (Gcn5 acetyltransferase)
- gnu (giant nuclei)
- Hira (hira)
- mei-41 (meiotic 41)
- mei-S332 (meiotic from via Salaria 332)
- p53 (p53)
- png (pan gu)
- tor (torso)
- wdb (widerborst)
- wrd (well-rounded)
